Organism: Danio rerio
Source: Alliance of Genome Resources disease annotations
Evidence codes: IEA electronic annotation

Associated genes (1):
- usp8 (ubiquitin specific peptidase 8): implicated via orthology, IEA based on USP8 (Hsa)

Disease: ACTH-secreting pituitary adenoma
A functioning pituitary adenoma that characterized by excess cortisol a primary cause of Cushing's syndrome.
Identifier: DOID:7004
Synonyms: ACTH Producing Pituitary Adenoma; ACTH-producing pituitary adenomas; ACTH-Secreting Pituitary Adenomas; Corticotroph Adenoma; Corticotroph Adenomas; corticotropinoma
Parent terms: is a functioning pituitary adenoma
